Organism: Caenorhabditis elegans
Source: WormEnrichr library GO Biological Process GeneRIF
Set type: genes linked to the term through PubMed papers that mention both

Genes (9):
- epn-1 (ENTH domain-containing protein)
- unc-87 (Protein unc-87)
- chc-1 (putative clathrin heavy chain 1)
- pfn-1 (Profilin-1)
- tmd-2 (Tropomodulin)
- unc-60 (Actin-depolymerizing factor 2)
- aipl-1 (Anaphase-promoting complex subunit 4-like WD40 domain-containing protein)
- unc-78 (Actin-interacting protein 1)
- arp-6 (Actin-like protein C08B11.6)

Gene list: actin filament depolymerization (GO:0030042)
